Organism: Sus scrofa
Source: Gene Ontology annotations
Aspect: molecular function
Evidence codes: IBA biological aspect of ancestor

Genes annotated directly (1):
- LIMCH1 (LIM and calponin homology domains 1): enables, IBA

GO term: myosin II head/neck binding
Binding to the head/neck region of a myosin II heavy chain.
Identifier: GO:0032034
Parent terms: is a myosin head/neck binding; is a myosin II heavy chain binding
